# structural constituent of postsynaptic density

Organism: Homo sapiens
Source: Gene Ontology annotations
Aspect: molecular function
Evidence codes: IBA biological aspect of ancestor; IEA electronic annotation; ISS sequence or structural similarity

The action of a molecule that contributes to the structural integrity of a postsynaptic density.

Genes annotated directly (7):
- DLG1 (discs large MAGUK scaffold protein 1): enables, IBA; IEA
- DLG2 (discs large MAGUK scaffold protein 2): enables, IBA; IEA
- DLG3 (discs large MAGUK scaffold protein 3): enables, IBA
- DLG4 (discs large MAGUK scaffold protein 4): enables, ISS (part of positive regulation of excitatory synapse assembly; occurs in postsynaptic density); ISS (part of positive regulation of synaptic transmission; occurs in postsynaptic density); IBA
- PPFIA2 (PPFI scaffold protein A2): enables, IEA
- SHANK1 (SH3 and multiple ankyrin repeat domains 1): enables, IEA
- TANC2 (tetratricopeptide repeat, ankyrin repeat and coiled-coil containing 2): enables, IBA

Identifier: GO:0098919
Parent terms: is a structural constituent of postsynaptic specialization
